Set: cardiac muscle tissue development
Species: Danio rerio
Database: FishEnrichr library Phenotype GeneRIF
Set type: genes linked to the term through PubMed papers that mention both

Genes (10):
nkx2.7 vegfaa nkx2-5 dusp6 smyd1a isl1a hspb7 tbx5a wwtr1 zbtb16a
